Relations of Homo sapiens CD96 in MSigDB transcription factor motif sets, through Pathway Commons

CD96 has its expression controlled by DBP; ETS2; FOXO4; LEF1; NR3C1; SOX9.